Organism: Homo sapiens
Source: DSigDB
Evidence: approved drug, ChEMBL activity

Targets (1):
- ATXN2 (ataxin 2): Potency 15848.9 nM

Compound: CLEMASTINE FUMARATE
